Organism: Xenopus tropicalis
Source: Xenbase phenotype annotations

Genes whose perturbation gives this phenotype (1):
- kcnh6 (potassium channel, voltage gated eag related subfamily H, member 6): CRISPR PMID:36335122

Phenotype: abnormal left-right axis morphology
Any unspecified morphological anomaly of the left-right axis, such as, for example, abnormal shape or colour.
Identifier: XPO:0107349
Synonyms: abnormal morphology of left-right axis
